regulation of type IV hypersensitivity
Rattus norvegicus, Gene Ontology annotations

Any process that modulates the frequency, rate, or extent of type IV hypersensitivity, a type of inflammatory response.

Identifier: GO:0001807
Parent terms: is a regulation of T cell mediated immunity; is a regulation of hypersensitivity
Regulates: regulates type IV hypersensitivity
Child terms with annotated genes: negative regulation of type IV hypersensitivity (2); positive regulation of type IV hypersensitivity (1)
Aspect: biological process
Evidence codes: ISO sequence orthology

Genes annotated directly (1):
- Fut7 (fucosyltransferase 7): involved in, ISO

Further genes annotated to more specific terms (3):
- Spn (sialophorin)
- Zp3 (zona pellucida glycoprotein 3)
- Il20rb (interleukin 20 receptor subunit beta)
